Pathway: Fc-epsilon receptor I signaling in mast cells
Species: Mus musculus
Database: NCI-Nature Pathway Interaction Database, Enrichment Map gene sets
Note: members projected from human orthologs

Genes (61):
Map3k1 Plpp1 Shc1 Pld2 Wipf1 Plcg1 Mapk3 Grb2 Fcer1g Lcp2 Nfkb1 Syk Pxn Gab2 Raf1 Ptk2 Dusp1 Nfatc2 Ptpn13 Itk Rela Lat2 Prkcb Klrg1 Cbl
Mapk1 Akt1 Ptpn11 Dok1 Map2k4 Lat Fcer1a Mapk8 Map2k2 Ms4a2 Hcls1 Hras Map2k7 Cblb Vav1 Sphk1 Ikbkb Pik3ca Pik3r1 Pla2g1b Chuk Lyn Fos Sos1 Map2k1
Jun Pla2g4a Btk Ikbkg Fer Fyn Rasa1 S1pr1 Inpp5d Pak2 Fcgr2b
